# sensitive to pravastatin

Organism: Schizosaccharomyces pombe
Source: PomBase single-locus phenotype annotations

A phenotype observed in the vegetative growth phase of the life cycle in which cells show increased sensitivity to pravastatin. Cells stop growing (and may die) at a concentration of pravastatin that allows wild type cells to grow.

Genes whose perturbation gives this phenotype (3):
- hmg1 (3-hydroxy-3-methylglutaryl-CoA reductase Hmg1): hmg1-1 (partial_amino_acid_deletion, Not assayed or wild type, cell growth assay) PMID:19486165; hmg1-1 (partial_amino_acid_deletion, Not assayed or wild type, cell growth assay) PMID:23145048
- spo9 (ER farnesyl pyrophosphate synthetase Erg20): spo9delta (deletion, cell growth assay) PMID:23145048
- ypt3 (Rab11 family GTPase Ypt3): ypt3-i5 (unknown, Not assayed or wild type, cell growth assay) PMID:19486165

Identifier: FYPO:0000110
Synonyms: hypersensitive to pravastatin; sensitive to pravastatin during vegetative growth
Parent terms: is a increased sensitivity to chemical during vegetative growth
